Organism: Homo sapiens
Source: Harmonizome dataset HMDB Metabolites of Enzymes
Set type: metabolite
Association: protein-metabolite associations by manual literature curation
Measurement: association by literature curation

Genes (34):
- APOA1 (apolipoprotein A1)
- APOA4 (apolipoprotein A4)
- APOA5 (apolipoprotein A5)
- APOB (apolipoprotein B)
- APOC3 (apolipoprotein C3)
- APOE (apolipoprotein E)
- CD36 (CD36 molecule (CD36 blood group))
- CEL (carboxyl ester lipase)
- CES1 (carboxylesterase 1)
- CETP (cholesteryl ester transfer protein)
- CPT1A (carnitine palmitoyltransferase 1A)
- CPT1B (carnitine palmitoyltransferase 1B)
- CPT2 (carnitine palmitoyltransferase 2)
- DGAT1 (diacylglycerol O-acyltransferase 1)
- DGAT2 (diacylglycerol O-acyltransferase 2)
- LIPA (lipase A, lysosomal acid type)
- LIPC (lipase C, hepatic type)
- LIPE (lipase E, hormone sensitive type)
- LIPF (lipase F, gastric type)
- LIPG (lipase G, endothelial type)
- LPL (lipoprotein lipase)
- MGLL (monoglyceride lipase)
- MOGAT1 (monoacylglycerol O-acyltransferase 1)
- MOGAT2 (monoacylglycerol O-acyltransferase 2)
- MOGAT3 (monoacylglycerol O-acyltransferase 3)
- MTTP (microsomal triglyceride transfer protein)
- P4HB (prolyl 4-hydroxylase subunit beta)
- PLB1 (phospholipase B1)
- PNLIP (pancreatic lipase)
- PNLIPRP1 (pancreatic lipase related protein 1)
- PNLIPRP2 (pancreatic lipase related protein 2 (gene/pseudogene))
- PNPLA3 (patatin like domain 3, 1-acylglycerol-3-phosphate O-acyltransferase)
- PNPLA4 (patatin like domain 4, phospholipase and triacylglycerol lipase)
- SLC27A1 (solute carrier family 27 member 1)

Gene set: TG(14:1(9Z)/22:6(4Z,7Z,10Z,13Z,16Z,19Z)/22:2(13Z,16Z))
Link: http://www.hmdb.ca/metabolites/HMDB48381
